Organism: Homo sapiens
Source: Enrichr library MAGMA Drugs and Diseases
Set type: genes mapped to variants associated with a trait
Resource: https://github.com/nybell/drugsets/tree/main/DATA/GENESETS

Genes (31):
PPARG, RECQL, CCN2, PLAU, PTPRC, GAPDH, NR3C1, PZP, PROC, ESRRA, CYP1A2, KCNH2, NR1I2, RORC, CYP2D6, NOS2, ESR2, CYP3A4, LIF, EHMT2, AR, PROS1, GPER1, CYP2C9, ESR1,
KCNMA1, SLC2A4, OXTR, CYP2C19, SERPINC1, CP

Gene set: ATC Code L02A
